negative regulation of amniotic stem cell differentiation
Mus musculus, Gene Ontology annotations

Any process that stops, prevents or reduces the frequency, rate or extent of amniotic stem cell differentiation.

Identifier: GO:2000798
Parent terms: is a negative regulation of mesenchymal stem cell differentiation; is a regulation of amniotic stem cell differentiation
Regulates: negatively regulates amniotic stem cell differentiation
Aspect: biological process
Evidence codes: IEA electronic annotation; ISO sequence orthology; ISS sequence or structural similarity

Genes annotated directly (1):
- Rest (RE1-silencing transcription factor): involved in, ISS; IEA; ISO
